Organism: Homo sapiens
Source: ChEA3 tissue library, breast
Content: genes co-expressed with the factor in samples of this tissue

Co-expressed genes (300):
ZNF12, MED13, INTS2, TLK2, DDX6, APPBP2, RPS6KB1, TOP2B, RBM12B, ZFP62, ZNF217, HECTD1, ATMIN, KDM5B, CAND1, ZFP1, SPOPL, PPP6R3, NCOA3, DPY19L4, CLTC, DHX40, SIKE1, BRWD1, NMD3,
ZNF510, TRIM37, ZDHHC20, GAPVD1, ZBTB6, HEATR6, CSDE1, ZNF572, EPB41L5, RAB22A, ARHGAP12, CMTR2, IREB2, MAP4K3, LMBR1, USP32, SOCS4, ZNF627, CHD6, BCLAF1, BAG5, HMGN1, PRELID3B, BRIP1, UBE4A,
NRCAM, ZMYND11, B3GALNT1, ERCC6L2, FAM199X, FAM106DP, SP3, CCDC47, DMXL2, MATR3, SLC25A24, SACK1B, TRPM7, GNA13, SCAF8, NRAS, SPTSSB, ATP9A, SLC9A2, DICER1, SLC38A1, NBN, MIER3, ZNF845, TUBD1,
NRIP1, PPP1R15B, SMG8, CPNE3, PRKAR1A, PDIK1L, RP3-382I10.7, ATAD2B, NOL11, ZMYM2, AP1G1, COIL, RNF139, MREG, OTUD6B, RPE, INPP4B, SYTL2, NSD1, PPM1D, CCNT1, ZC3H11A, TBK1, HIPK1, ATG2B,
ZNF322, PDS5B, UBR3, SPICE1, CHD8, PMS2, SIX4, AP4E1, ANKIB1, ZBTB1, KMT5B, TMED8, ADAMTS19, PSMD6, AGGF1, ZNF148, SKA2, PDS5A, ZBTB11, XPO1, RBM27, FANCM, LRRC58, ZBED6, ZFP90,
SYNJ2BP, ZNF443, ZNF252P, ARPP19, LARP4, GID8, NUCKS1, PPP1R3D, ASB7, SRSF1, HELZ, COG3, LMBRD2, RP11-382A20.3, ZNF138, MAP3K7, DYRK2, SF3B1, SNX14, SPIN1, EIF4B, ZNF484, MTMR4, DCDC2, TRIQK,
SNX4, MAP3K2, BIRC6, STYX, PAWR, ZBTB33, ARID2, SCAMP1, LRRC1, ARL5B, RANBP2, PLEKHF2, GPHRB, MYO5C, FUBP1, ZNF254, ZNF75D, IDE, ZNF24, ZBTB41, GTF3C3, ATR, DNAJC13, GTF2I, BRCA2,
ZNF140, DDX42, MAP10, SMARCA5, ANKRD18EP, LTN1, RRN3, PARD6B, SAMD15, ALG10, PPP4R2, PTBP3, DCP2, DHX9, BCAS2, PSMD12, SLC44A1, VIRMA, RMP64, FAM217B, ZBTB26, SETDB1, SLC7A2, FAM91A1, ZNF823,
SUPT16H, SETX, MAPK6, STRBP, CCNT2, SYDE2, LRRC37A16P, SET, TOGARAM1, GRHL2, TPTE, FTSJ3, STAG1, GOLGA5, GAN, LRPPRC, SLC35A1, SNX13, TMEM184C, OXR1, BAGE2, CCDC117, BTBD7, RC3H2, PRICKLE2,
PRMT6, ZDHHC23, XIAP, ADGRG6, ZNF146, OSGIN2, STAM2, CEP350, RIF1, PARG, MBD4, UBA5, LNX2, ZNF398, TBC1D30, SMARCD2, DMXL1, STX6, ZNF654, SYT10, MIB1, DMRTA1, PIK3R4, SUCO, STX17,
PAPOLA, TANC2, GFRA1, VANGL1, FEM1B, FAM171B, SPPL2A, PFDN4, NET1, G2E3, SEMA3C, MB21D2, DSCAM, SLC2A3P4, PCDHA11, KLHL28, CEP15, EIF5, SPAST, MARCHF7, ATXN7, CREBZF, MTX3, UGDH, WAPL,
ZNF518A, ALDH5A1, SP1, DIDO1, PANK3, ZNF680, RPRD1A, PCMTD2, SLC25A36, ICE1, HACD3, CPSF6, SMIM14, TSPYL1, TRUB1, BCAS3, PPM1A, ZNF761, RLIM, TOPBP1, UBR5, LPCAT1, PDE8A, WDR33, CAMSAP1

Transcription factor: RBAK (RB associated KRAB zinc finger)
